Organism: Homo sapiens
Source: miEAA, miRWalk GO mature

microRNAs (50):
- hsa-miR-302b-3p
- hsa-miR-23a-3p
- hsa-miR-744-5p
- hsa-miR-519d-3p
- hsa-miR-484
- hsa-miR-22-3p
- hsa-miR-519c-3p
- hsa-miR-106b-5p
- hsa-miR-1-3p
- hsa-miR-29a-3p
- hsa-miR-221-3p
- hsa-miR-148b-3p
- hsa-miR-302a-3p
- hsa-miR-141-3p
- hsa-miR-451a
- hsa-miR-17-5p
- hsa-miR-143-3p
- hsa-miR-125b-5p
- hsa-miR-302c-3p
- hsa-miR-18a-5p
- hsa-miR-103a-3p
- hsa-miR-26a-5p
- hsa-miR-19b-3p
- hsa-miR-217-5p
- hsa-miR-216a-5p
- hsa-miR-302d-3p
- hsa-miR-107
- hsa-miR-21-5p
- hsa-miR-185-5p
- hsa-miR-375-3p
- hsa-miR-144-3p
- hsa-miR-519a-3p
- hsa-miR-193b-3p
- hsa-miR-20a-5p
- hsa-miR-331-3p
- hsa-miR-214-3p
- hsa-miR-494-3p
- hsa-miR-149-3p
- hsa-miR-93-5p
- hsa-miR-26b-5p
- hsa-miR-330-3p
- hsa-mir-106b
- hsa-mir-106a
- hsa-miR-222-3p
- hsa-miR-19a-3p
- hsa-miR-181b-5p
- hsa-miR-23b-3p
- hsa-miR-124-3p
- hsa-miR-29b-3p
- hsa-miR-132-3p

microRNA set: GO0010975 regulation of neuron projection development
